# phototransduction, UV

Organism: Drosophila melanogaster
Source: Gene Ontology annotations
Aspect: biological process
Evidence codes: IDA direct assay; IMP mutant phenotype; NAS non-traceable author statement; TAS traceable author statement

The sequence of reactions within a cell required to convert absorbed photons from UV light into a molecular signal; ultraviolet radiation is electromagnetic radiation with a wavelength in the range of 10 to 400 nanometers.

Genes annotated directly (5):
- ninaB (neither inactivation nor afterpotential B): involved in, IMP PMID:6399788
- ninaC (neither inactivation nor afterpotential C): involved in, IMP PMID:6399788
- ninaD (neither inactivation nor afterpotential D): involved in, IMP PMID:6399788
- Rh3 (Rhodopsin 3): involved in, NAS PMID:10508742; IDA PMID:1403087; TAS PMID:8338666
- Rh4 (Rhodopsin 4): involved in, NAS PMID:10508742; IDA PMID:1403087; TAS PMID:8338666

Identifier: GO:0007604
Synonyms: phototransduction, ultraviolet light; phototransduction, ultraviolet radiation; phototransduction, UV light; phototransduction, UV radiation
Parent terms: is a phototransduction; is a detection of UV; is a cellular response to UV
